N-terminal peptidyl-glycine methylation
Danio rerio, Gene Ontology annotations

The methylation of the N-terminal glycine of proteins to form the derivative N-methylglycine.

Identifier: GO:0018013
Parent terms: is a N-terminal protein amino acid methylation; is a peptidyl-glycine modification
Aspect: biological process
Evidence codes: ISS sequence or structural similarity

Genes annotated directly (1):
- ntmt1 (N-terminal Xaa-Pro-Lys N-methyltransferase 1): involved in, ISS
